rhizomelic chondrodysplasia punctate type 4
Rattus norvegicus, Alliance of Genome Resources disease annotations

A rhizomelic chondrodysplasia punctate that has material basis in homozygous or compound heterozygous mutation in the FAR1 gene on chromosome 11p15, which is required for the conversion of fatty acyl-CoAs to fatty alcohols, causing reduction or complete loss of FAR1 activity result in peroxisomal FAR1 deficiency.

Identifier: DOID:0081243
Synonyms: FATTY ACYL-COA REDUCTASE 1 DEFICIENCY; Peroxisomal Fatty Acyl-CoA Reductase 1 Disorder; PFCRD
Parent terms: is a rhizomelic chondrodysplasia punctata; is a lipid metabolism disorder
Evidence codes: IEA electronic annotation

Associated genes (1):
- Far1 (fatty acyl CoA reductase 1): implicated via orthology, IEA based on FAR1 (Hsa)
